Gene list: ATAXIA, EARLY-ONSET, WITH OCULOMOTOR APRAXIA AND HYPOALBUMINEMIA
Species: Homo sapiens
Database: Enrichr library DisGeNET
Set type: genes associated with a disease
Resource: https://www.disgenet.org

Genes (19):
XRCC1 NFE2L2 PNKP NRF1 OGG1 RIMS2 EGFR ATM PARP1 SDHA GABPA MGMT XRCC6P5 TOP1 MRE11 IDH1 APTX SETX APEX1
